Set: Narrow palate
Species: Homo sapiens
Database: Enrichr library DisGeNET
Set type: genes associated with a disease
Resource: https://www.disgenet.org

Genes (29):
- ASXL1 (ASXL transcriptional regulator 1)
- FGFR3 (fibroblast growth factor receptor 3)
- RAB18 (RAB18, member RAS oncogene family)
- CCBE1 (collagen and calcium binding EGF domains 1)
- SKI (SKI proto-oncogene)
- FBN1 (fibrillin 1)
- CREBBP (CREB binding lysine acetyltransferase)
- SLC25A46 (solute carrier family 25 member 46)
- HERC2 (HECT and RLD domain containing E3 ubiquitin protein ligase 2)
- TECR (trans-2,3-enoyl-CoA reductase)
- NEK9 (NIMA related kinase 9)
- SETBP1 (SET binding protein 1)
- NSD1 (nuclear receptor binding SET domain protein 1)
- RARS2 (arginyl-tRNA synthetase 2, mitochondrial)
- RUNX2 (RUNX family transcription factor 2)
- CPT2 (carnitine palmitoyltransferase 2)
- KANSL1 (KAT8 regulatory NSL complex subunit 1)
- TRPS1 (transcriptional repressor GATA binding 1)
- WNT7A (Wnt family member 7A)
- ADAMTS10 (ADAM metallopeptidase with thrombospondin type 1 motif 10)
- HRAS (HRas proto-oncogene, GTPase)
- SOX5 (SRY-box transcription factor 5)
- TWIST1 (twist family bHLH transcription factor 1)
- EP300 (EP300 lysine acetyltransferase)
- FGFR2 (fibroblast growth factor receptor 2)
- RPS6KA3 (ribosomal protein S6 kinase A3)
- CTSK (cathepsin K)
- MED12 (mediator complex subunit 12)
- MEGF8 (multiple EGF like domains 8)
